Set: GOBP_RIBOSOMAL_LARGE_SUBUNIT_ASSEMBLY
Species: Mus musculus
Database: MSigDB 2026.2.Mm, GO biological process
Description: ribosomal large subunit assembly
Exact source: GO:0000027

Members (31):
Bop1, Brix1, Ddx28, Dhx30, Eif6, Fastkd2, Gtpbp10, Gtpbp6, Gtpbp8, Malsu1, Mdn1, Mrm2, Mrm3, Mrto4, mt-Rnr2, Mterf4, Mtg1, Mtg2, Ndufab1, Nop2, Nop53, Nsun2, Nsun4, Rcc1l, Rpf2,
Rpl10l, Rpl11, Rpl24, Rpl5, Rrs1, Tufm
